RORB (RAR related orphan receptor B)
Homo sapiens, ChEA3 tissue library, cervix

Content: genes co-expressed with the factor in samples of this tissue

Co-expressed genes (300):
CPQ, RP3-403A15.5, MAN1C1, TMEM119, VCAN, YPEL5, GLIPR2, AFF2, GNG2, ZEB2, DENND2A, HSD17B11, PLXNC1, CMTM6, NSMAF, ARLN, FAT3, FCGRT, HECA, GPR137B, NFE2L2, SMIM14, TMOD2, CD200, SATB1,
LRRN4CL, CYP27A1, FBXL5, UBL3, SDCBP, ARL6IP5, GHR, RAB8B, PDPN, SYT11, PLXDC2, CD302, PTGER2, FNIP2, JAM2, PTGIS, ANXA5, NRBF2, EMILIN2, SLC2A10, RGL1, STX7, LEPROT, MAF, CTSB,
SLC7A14, MYD88, GBP2, SH3BGRL, CIRSR, DRAM1, HNMT, IFNAR1, DACH1, TCF4, ASAH1, ID2, TLE4, NAMPT, GPNMB, AP1S2, GSPT2, UFM1, MLPH, RHOJ, ZNF334, SIRPA, GNG10, LIN7A, LAMP2,
ZFYVE16, RASSF3, ZNF528, MAN1A1, RCBTB2, ACSS3, ARHGAP24, LPCAT2, RP11-570L14.1, TMEM50B, SEC62, SLC40A1, CMTM3, AMPH, RUBCNL, ARMC9, IL17RD, STX12, ITM2B, PRDM8, NFASC, ZNF708, SLC66A3, ACOX2, ABCA6,
RBPJ, GK, ARID5B, C14orf132, RIPOR2, MARCKS, MYLIP, CSGALNACT2, BHMT2, PLPP3, BAZ2B, GADD45G, DPH3, PLCL1, ZNF43, BNIP3L, QPCT, S1PR3, AZI2, PRDM2, RNF13, ATP6V1B2, TMEM167B, DOCK10, ARHGEF40,
PIK3IP1, OLFML3, ALOX5AP, PHACTR1, RUFY3, PNPLA8, STON1, OLFML2B, GPRASP1, CXCL6, JAK2, CLXN, ANPEP, GAS7, HBP1, CELF2, TANK, TAX1BP1, PLEKHH2, TMEM204, TCEAL9, MGP, VPS41, PLTP, CAB39L,
MMP25, PXK, DPP4, CCR1, ALDH1A2, VASH2, ZNF69, UBE2B, TMSB4X, SMAD9, ZNF662, AL592183.1, GLUL, EIF1B, LAYN, UBE2D1, SNAP23, SCUBE2, LAMTOR3, LGALS3, TSHZ3, PPIL4, GPX8, SLC1A2, PID1,
FCHO2, ZNF626, PPP2R3C, SERPING1, EXOC1, SERINC1, ARMCX3, TERB1, FCRL2, NDN, TMEM132D, RP11-722G7.1, SYF2, SNX9, PDZRN3, ANKRD12, RSPO1, RASSF2, HEPH, RNF170, STK17B, LRFN5, LARP7, ARHGAP18, MANSC1,
SELENOP, APBB1IP, CEP85L, STARD3NL, CNRIP1, CEMIP, ZNF267, AQP9, SERPINF1, KATNBL1, DCN, CREBRF, COL14A1, FAP, COL6A3, RXFP1, FCGR3B, LARGE1, TMEM50A, PKIG, EPHB1, CTSK, SNCAIP, GPRASP3, DGKB,
BRINP1, ZC3H13, CEP19, PIK3R1, LITAF, TNFSF8, ABCA9, GCA, GNG8, CYBRD1, ITGAX, KCND2, PLEK, MMP2, S100A8, LUM, RSU1, HYDIN2, KMT2E, DNAJC18, CDO1, PAMR1, PCDHGA12, IL1R2, NLGN1,
TRIM22, PCDHGB7, COLEC12, METTL24, CTSO, PROK2, NAMPTP1, TMEM252, GASK1B, RYBP, RP11-578F21.10, LRCH2, TMEM35A, ARL8B, SPON2, CXCL5, CDH13, SPHKAP, RNF144A, ZEB1, CXCL14, LY96, PLPP4, DOK5, CHST2,
ST3GAL6, VAT1L, ZNF454, TRIP4, PCDHB5, JMJD1C, FAM162B, FCAR, ADGRE3, TBC1D15, IPCEF1, CAMK2D, CCDC178, PCDHA6, LOC100421166, EMILIN1, FPR1, LIMS1, LRRK2, PTGDR, MAFB, GREM1, CYRIA, CXCR2, RIN2
